# Aldehyde or oxo oxidoreductases, nad or nadp as acceptor (OXRAONAD)

Organism: Drosophila melanogaster
Source: FlyBase gene groups

Fatty acyl-coa reductases (FAR) (17):
CG10096, CG10097, CG12268, CG1441, CG14893, CG17560, CG17562, CG30427, CG34342, CG4020, CG4770, CG5065, CG8303, CG8306, FarO, Sgp, wat

Glyceraldehyde 3 phosphate dehydrogenases (GAPDH) (3):
- CG9010 (uncharacterized protein)
- Gapdh2 (Glyceraldehyde 3 phosphate dehydrogenase 2)
- Gapdh1 (Glyceraldehyde 3 phosphate dehydrogenase 1)

Aldehyde dehydrogenases (nad-dependent) (ALDH) (6):
- Adh (Alcohol dehydrogenase)
- Aldh (Aldehyde dehydrogenase)
- Aldh-III (Aldehyde dehydrogenase type III)
- Aldh7A1 (Aldehyde dehydrogenase 7 family member A1)
- CG31075 (uncharacterized protein)
- CG8665 (uncharacterized protein)

Pyrroline-5-carboxylate dehydrogenases (P5CDH) (2):
P5CDh1, P5CDh2

Unclassified aldehyde or oxo oxidoreductases, nad or nadp as acceptor (OXRAONAD-U) (5):
CG17896 P5CS Ssadh CG2336 CG15717

Identifier: FBgg0000985
Parent terms: subgroup of Aldehyde or oxo group oxidoreductases (OXRAO)
Child terms with annotated genes: Fatty acyl-coa reductases (FAR) (17); Glyceraldehyde 3 phosphate dehydrogenases (GAPDH) (3); Aldehyde dehydrogenases (nad-dependent) (ALDH) (6); Pyrroline-5-carboxylate dehydrogenases (P5CDH) (2); Unclassified aldehyde or oxo oxidoreductases, nad or nadp as acceptor (OXRAONAD-U) (5)
